Organism: Homo sapiens
Source: miEAA, NPInter precursor

microRNAs (1):
- hsa-mir-320a

microRNA set: KIF9-AS1
